# CAMTA1 (calmodulin binding transcription activator 1)

Organism: Homo sapiens
Source: ChEA3 tissue library, lymphatic
Content: genes co-expressed with the factor in samples of this tissue

Co-expressed genes (300):
ENY2, RPS13, UBE2B, LSMEM2, RAP1A, DNAJC19, ZSWIM7, ETFRF1, RP11-54D18.2, COMMD6, AC019109.1, MOB3B, CCNB1IP1, SPACA6, CDV3P1, TRAPPC2B, TSLIG1, CIRSR, NOL7, E2F3P2, RP11-389O22.5, VAPA, RP11-390K5.1, RP11-158N24.1, SYNC,
BAG1, EBAG9, GGPS1, POLE4, SYN2, RPL5, RPL36AL, RP11-452N17.1, RAC1P1, SMIM20, MICOS10, EAPP, NPM1P43, SLC17A7, CKS1BP5, CRIP1P4, RPL21P107, RPL34P3, SMDT1, RPL24P4, ESD, RPS4XP23, RP11-753E22.2, RPS8, TOMM7,
NDUFB5, LDB3, RBMX2P3, UTP11, TERF1, KRTAP7-1, RPS27A, RP11-492M23.2, NSRP1, UBBP4, CTC-661I16.2, RP11-583F2.1, FAM9A, RP11-864N7.2, DDX59, RPL21P135, MRPS33, RAB1A, RP11-114H23.3, SYF2, RP11-175B9.3, RPL23AP39, ZBED11, CYCSP1, IMMP1L,
RPL34P34, ATP5MJ, TMEM14A, C3orf62, RPS23P4, SCN11A, RPS14, OST4, HMGB3P11, RP11-983G14.3, PDCD10, NLRP4, KCMF1, IGHVII-30-43, PFDN4, RP11-542E6.3, COA8, RP11-51L5.2, RPS20, METTL5, KLK1, ATP5PFP1, SAV1, ATAD3C, RPL17P22,
CNTD1, AC090602.2, RP11-558O12.1, ZFAND1, PABIR1, RIMS2, C22orf39, PTRHD1, RP3-510O8.3, RP5-836E8.1, GPM6B, PDE4C, HMGB3P31, RP11-123M21.2, COX17, CTC-559E9.2, RBIS, CAMLG, SNX2, GPR12, RP3-417G15.1, RP1-144F13.4, DSE, RPL17P20, AC009967.3,
MPIG6B, RP4-570O12.2, RP11-451M19.2, IAH1, RP11-543E8.2, RPS4XP20, RCN2, TMEM60, RPS23P7, SLC36A2, RPL10P1, RPL21P42, RP11-758G22.1, RPL17P1, CYCSP22, LYRM4, RP3-339A18.3, AC092569.2, C8orf89, HNRNPKP3, RP11-478H16.1, ACTBL2, RP11-359H3.1, CTC-260F20.3, RPS8P6,
RPSAP28, UBE2D3P1, SLITRK4, PABPC3, SEPTIN7P7, NUCLEOLINP2, RP3-476K8.4, RPL35A, SLIRP, MTATP6P14, H3-5, RP11-343B5.1, IZUMO1, RP11-347C12.3, TBCA, RP3-406A7.3, RP11-613M5.2, RP11-407P2.1, RP11-170N16.1, RP11-229A12.2, CIMIP5, RP1-296G17.3, RP11-389O22.4, RP1-140K8.2, RP11-112N19.1,
PIN4P1, RPL39L, HSP90AB6P, RPL31P59, RHEB, RPLP1P11, ZNF204P, CTD-2186M15.1, KRTAP4-11, CTD-3105H18.14, COX5BP1, RPS15AP25, NUCKS1P1, RP1-146I3.1, PPIAP31, H2AC25, CTD-2287O16.1, RPL31, AK7, AC016712.2, UQCRB, SSTR2, SEPTIN7P8, RP11-329A14.2, EBF1,
CREG1, CDH7, CTC-431G16.3, EIF5P1, RP11-344H11.5, GRAMD2A, ZNF662, RP11-430C1.2, RP11-203F10.6, H2AJ, RP11-490K7.1, RPL21P75, FSCN3, SPATA31A7, RPL5P8, GCM1, MAP2, RP11-579O24.1, HYPK, RP11-666O2.5, RP11-44F14.1, MICOS10-NBL1, AP000619.6, CCNB3P1, ZNF90,
AC114755.4, RPS15A, MRPL51, RP4-803A2.1, RPS7P13, ATP6V1C2, PUS10, NPM1P8, ARMC10, WBP11P1, RP11-10D7.5, AC092638.2, RP1-182O16.1, TMEM121B, RP11-52I18.1, RP11-444B24.2, TMBIM4, LYSMD2, RP11-829H16.2, PRXL2C, RPL34, CACNG2, PTMAP2, FTLP6, PSMD12,
ATG10, CTD-2290C23.2, RPL21P6, RPL21P106, RPL9P28, AC007677.2, RP11-112N23.1, RSL1D1, GABRA2, CHCHD3P1, EIF3M, RPL21P132, CTC-458A3.1, IFT20, CEP126, RP11-471G13.2, RPL10L, RPSAP25, EIF1B, LPAR4, CELF4, OPHN1, RP11-166J22.1, COPS9, RP11-282M16.1,
RPLP1, RP3-393E18.1, RP11-92C4.4, PEBP4, TTC19, RP1-6P5.2, RBX1, RNF180, AF131215.1, STK33P1, AC093142.2, RP11-1042B17.2, RPL21P116, GJC1, MYL3, RPS4XP19, RPS17P2, RP11-1099M24.7, NACA4P, RP11-2G17.1, RP11-697N18.1, KB-1205A7.1, RPL31P35, NAP1L1P3, UBL3
